Compound: AMIFAMPRIDINE
Species: Homo sapiens
Database: DGIdb

Targets (42):
- CALCA (calcitonin related polypeptide alpha): TTD
- KCNA1 (potassium voltage-gated channel subfamily A member 1): blocker; ChEMBL
- KCNA10 (potassium voltage-gated channel subfamily A member 10): blocker; ChEMBL
- KCNA2 (potassium voltage-gated channel subfamily A member 2): blocker; ChEMBL
- KCNA3 (potassium voltage-gated channel subfamily A member 3): blocker; ChEMBL
- KCNA4 (potassium voltage-gated channel subfamily A member 4): blocker; ChEMBL
- KCNA5 (potassium voltage-gated channel subfamily A member 5): blocker; ChEMBL
- KCNA6 (potassium voltage-gated channel subfamily A member 6): blocker; ChEMBL
- KCNA7 (potassium voltage-gated channel subfamily A member 7): blocker; ChEMBL
- KCNB1 (potassium voltage-gated channel subfamily B member 1): blocker; ChEMBL
- KCNB2 (potassium voltage-gated channel subfamily B member 2): blocker; ChEMBL
- KCNC1 (potassium voltage-gated channel subfamily C member 1): blocker; ChEMBL
- KCNC2 (potassium voltage-gated channel subfamily C member 2): blocker; ChEMBL
- KCNC3 (potassium voltage-gated channel subfamily C member 3): blocker; ChEMBL
- KCNC4 (potassium voltage-gated channel subfamily C member 4): blocker; ChEMBL
- KCND1 (potassium voltage-gated channel subfamily D member 1): blocker; ChEMBL
- KCND2 (potassium voltage-gated channel subfamily D member 2): blocker; ChEMBL
- KCND3 (potassium voltage-gated channel subfamily D member 3): blocker; ChEMBL
- KCNF1 (potassium voltage-gated channel modifier subfamily F member 1): blocker; ChEMBL
- KCNG1 (potassium voltage-gated channel modifier subfamily G member 1): blocker; ChEMBL
- KCNG2 (potassium voltage-gated channel modifier subfamily G member 2): blocker; ChEMBL
- KCNG3 (potassium voltage-gated channel modifier subfamily G member 3): blocker; ChEMBL
- KCNG4 (potassium voltage-gated channel modifier subfamily G member 4): blocker; ChEMBL
- KCNH1 (potassium voltage-gated channel subfamily H member 1): blocker; ChEMBL
- KCNH2 (potassium voltage-gated channel subfamily H member 2): blocker; ChEMBL
- KCNH3 (potassium voltage-gated channel subfamily H member 3): blocker; ChEMBL
- KCNH4 (potassium voltage-gated channel subfamily H member 4): blocker; ChEMBL
- KCNH5 (potassium voltage-gated channel subfamily H member 5): blocker; ChEMBL
- KCNH6 (potassium voltage-gated channel subfamily H member 6): blocker; ChEMBL
- KCNH7 (potassium voltage-gated channel subfamily H member 7): blocker; ChEMBL
- KCNH8 (potassium voltage-gated channel subfamily H member 8): blocker; ChEMBL
- KCNQ1 (potassium voltage-gated channel subfamily Q member 1): blocker; ChEMBL
- KCNQ2 (potassium voltage-gated channel subfamily Q member 2): blocker; ChEMBL
- KCNQ3 (potassium voltage-gated channel subfamily Q member 3): blocker; ChEMBL
- KCNQ4 (potassium voltage-gated channel subfamily Q member 4): blocker; ChEMBL
- KCNQ5 (potassium voltage-gated channel subfamily Q member 5): blocker; ChEMBL
- KCNS1 (potassium voltage-gated channel modifier subfamily S member 1): blocker; ChEMBL
- KCNS2 (potassium voltage-gated channel modifier subfamily S member 2): blocker; ChEMBL
- KCNS3 (potassium voltage-gated channel modifier subfamily S member 3): blocker; ChEMBL
- KCNV1 (potassium voltage-gated channel modifier subfamily V member 1): blocker; ChEMBL
- KCNV2 (potassium voltage-gated channel modifier subfamily V member 2): blocker; ChEMBL
- NAT2 (N-acetyltransferase 2): FDA, PharmGKB
